proton-transporting two-sector ATPase complex, catalytic domain
Arabidopsis thaliana, Gene Ontology annotations

A protein complex that forms part of a proton-transporting two-sector ATPase complex and catalyzes ATP hydrolysis or synthesis. The catalytic domain (F1, V1, or A1) comprises a hexameric catalytic core and a central stalk, and is peripherally associated with the membrane when the two-sector ATPase is assembled.

Identifier: GO:0033178
Parent terms: is a membrane protein complex; part of proton-transporting two-sector ATPase complex
Child terms with annotated genes: proton-transporting V-type ATPase, V1 domain (13)
Aspect: cellular component
Evidence codes: IEA electronic annotation

Genes annotated directly (3):
- VHA-E3 (vacuolar H+-ATPase subunit E isoform 3): part of, IEA
- TUF (vacuolar ATP synthase subunit E1): part of, IEA
- VHA-E2 (vacuolar H+-ATPase subunit E isoform 2): part of, IEA

Further genes annotated to more specific terms (10):
AT3G42050, AT4G02620, DET3, VAB1, VAB2, VAB3, VAG2, VATG3, VHA-A, VMA10
